GO term: positive regulation of cell division
Species: Arabidopsis thaliana
Database: Gene Ontology annotations
Description: Any process that activates or increases the frequency, rate or extent of cell division.
Identifier: GO:0051781
Synonyms: up regulation of cell division; up-regulation of cell division; upregulation of cell division
Parent terms: is a positive regulation of cellular process; is a regulation of cell division
Regulates: positively regulates cell division
Child terms with annotated genes: positive regulation of cytokinesis (1); positive regulation of asymmetric cell division (1)
Aspect: biological process
Evidence codes: IBA biological aspect of ancestor; IGI genetic interaction; IMP mutant phenotype

Genes annotated directly (12):
- ABP1 (endoplasmic reticulum auxin binding protein 1): acts upstream of or within, IMP PMID:18952781 | involved in, IBA
- AT2G40430 (Nop53 protein): acts upstream of or within, IMP PMID:26310197
- HUB1 (histone mono-ubiquitination 1): acts upstream of or within, IMP PMID:17329565
- AT3G08880 (plectin-like protein): acts upstream of or within, IMP PMID:29356153
- CLASP (CLIP-associated protein): acts upstream of or within, IMP PMID:17873093
- NTRB (NADPH-dependent thioredoxin reductase B): acts upstream of or within, IGI with NTRA PMID:17586656
- NTRA (NADPH-dependent thioredoxin reductase A): acts upstream of or within, IGI with NTRB PMID:17586656
- AT2G16750 (kinase with adenine nucleotide alpha hydrolases-like domain-containing protein): involved in, IMP PMID:22492352
- DPB2 (DNA polymerase epsilon subunit B2): involved in, IMP PMID:16212602
- CYL1 (alpha-N-acetylglucosaminidase family / NAGLU family): involved in, IMP PMID:18782908
- SKP2A (F-box/RNI-like superfamily protein): acts upstream of or within, IMP PMID:18036202
- BLI (BLISTER): acts upstream of or within, IMP PMID:20647345

Further genes annotated to more specific terms (2):
FEZ, NEDD1
